lymph node hypoplasia
Rattus norvegicus, Rat Genome Database, Mammalian Phenotype annotations

decrease in the number of normal cells in normal arrangement in the lymph nodes, typically resulting in decreased size

Identifier: MP:0008101
Synonyms: decreased lymph node cellularity; hypoplastic lymph nodes
Parent terms: is a small lymph nodes

Genes whose perturbation gives this phenotype (2):
- Rag1 (recombination activating 1): PMID:29688994
- Il2rg (interleukin 2 receptor subunit gamma): PMID:29688994
